# negative regulation of metabolic process

Organism: Homo sapiens
Source: Harmonizome dataset GO Biological Process Annotations 2015
Set type: biological process

Any process that stops, prevents, or reduces the frequency, rate or extent of the chemical reactions and pathways within a cell or an organism. (Gene Ontology, GO_0009892)

Genes (2197):
CDX4, NR2F1, BCL11A, IL10, ANOS1, EHMT1, BCL6B, MVP, SAP30BP, CTNNBIP1, GCFC2, GLIS1, RITA1, IRF2BPL, PSMD3, CHMP4A, INSIG2, AURKB, MMP9, GHSR, ZSCAN10, VRK3, SNW1, PAXBP1, TBL1X,
NKX3-1, PDCD10, HDAC10, RNF20, MARCHF8, RBBP4, PPME1, LEMD2, IGBP1, MPHOSPH10, ACACB, ORMDL2, LEPR, WFDC12, GTPBP4, POLR1A, CCR2, IFI16, ARHGAP35, ITGB3, PSMA2, RECQL5, TLE4, HMGA2, TNFRSF4,
EPHA1, SOX2, PSMD2, AZIN1, OLFM1, ZNF431, TAF1D, USP44, NCK2, TIPIN, FICD, TIMP1, PI3, ITIH3, PAX5, FEZF1, DUSP2, NLRC4, PSMB8, ITGB8, CSNK2A2, LCOR, DUSP22, HDAC5, PPP1R14B,
CIRSR, AHSG, DNMT3L, TXNIP, AGAP2, RNF139, PPP1R12A, TMED2, CBX5, PAF1, POLR2L, CCAR2, PSMC6, RNASEH2B, TNRC18, CIRBP, FOXP4, CPB2, CBX8, VTN, MALSU1, IDE, PPP1R15A, BST2, PPM1A,
CNOT2, CEP43, DMD, PLAG1, TIPRL, PPP4R4, TIMELESS, ZC3H12A, RIOX1, TSPO, ZNF202, NKX6-2, SUV39H2, LTF, WWTR1, TDP2, ZNF217, GMNN, KLF5, CDC42SE1, PSMF1, GRM7, APLP1, INHBA, UFL1,
CDC26, CD2BP2, PLK3, TBX18, BHLHE22, CST7, NFATC4, ANKRD2, TGFB2, SCGB1A1, SPP2, RNF2, MAX, WDR81, DAPK3, FBXW11, RPS3, GATA4, PTH, HHEX, TEX14, XRCC6, INPPL1, CBX4, SOX4,
PROS1, MEF2A, CDAN1, DUSP19, WDTC1, SOX14, TLE2, OPRM1, CREB1, SENP2, APOC2, HOXC6, ITM2B, PINX1, HOXB3, ZBTB18, PHACTR1, CRTC3, CNR2, BANK1, DMTN, CRYM, DFFA, TPR, NF2,
HIC2, CC2D1A, THRB, GSK3A, RIC1, NCBP1, TBX15, TSPYL2, SIRT7, PSME3, SMC1A, NOC2L, GJA1, YAF2, ZFP36, LRRTM2, SPINT3, CTNNB1, DEAF1, PIAS4, TLR9, SERPINC1, SCAI, PRKRIP1, PSMB5,
PLK1, EGLN1, TNIP1, FXR1, ATG5, WNT4, PRKAG2, ABCA7, CDK7, AXIN1, ANGPTL3, FAF2, NCOR2, POLR2K, SOCS1, C4BPA, NFATC2, PPP1R9B, APOC1, LMTK3, THRA, MYOCD, OSR1, PLPP3, IRF8,
PPM1F, P2RY13, BTRC, RUNX2, ANAPC5, PTBP3, HESX1, SEMA4D, PRMT3, SELENOS, N4BP2L2, SH3RF2, TBX22, PAX4, NHERF1, C1QL4, SUPT4H1, ELFN2, GSK3B, SIX5, PURA, PXK, UXT, KLF11, CNOT1,
GADD45A, ID1, TCERG1, DKK3, CCL5, IQGAP2, LDB1, MSH3, GRB10, KHDRBS1, ERRFI1, HBEGF, CERS1, OLIG2, GRM8, HMX1, DMAP1, EIF3E, RGS14, TRIM33, SERPINB11, ZMYND15, CMYA5, IGF2BP2, EDNRA,
COPS2, SUZ12, MEPCE, CDKN2B, WWP1, TBP, DLG3, RIMBP2, VHL, HDAC6, CGGBP1, EIF4EBP1, PTPN6, RCOR2, C5, RIOX2, SERPINB5, GLI2, SFTPD, RRP8, CDC42, SYNCRIP, KLF10, PKMYT1, CIPC,
SOD1, DRD3, ADARB1, SREBF2, ARX, ZNF8, SRSF7, RARA, TTK, CDKN2A, PSMA5, HIF1AN, FOXL2, IL4, PRRX1, S100A11, ZNF268, ZEB1, TAF1A, ACVR1B, IL6, PPP2CA, CIC, PSMC5, COX11,
AIDA, PHF19, EPC1, NR1H4, IKZF4, TAF9, HDAC9, INHA, AKAP6, GCHFR, BCL2L12, DNMT3A, CAMSAP3, ZRANB3, PHB1, PRKAR2B, TNFSF4, PSMB3, NXN, TRIM71, AGO2, CALR, FOXA2, PPP1R16B, PTPRC,
DUSP7, ATM, KDM5B, GPATCH2, CNR1, FOXF1, PSMD13, IREB2, EIF2B1, SOCS2, ATF7IP, PRAME, STK38, ZNHIT1, MAS1, ARRB1, HIC1, HR, TIPARP, MKX, PSMD8, TBC1D14, APCS, ITGB1BP1, FZD1,
CBX1, MTDH, BBS2, SALL2, ZC3H14, JAK3, ATN1, AEBP2, PTPN3, RNF40, LRP8, PPP1R37, SERPINB1, IRF3, RAPGEF1, DUSP6, LIMD1, TRIM40, NR2F2, HES5, USP9X, DBNDD2, IFNL1, CDKN2C, CRTAP,
PSMA1, BIRC8, ITIH4, HIPK2, TNRC6A, PRAMEF6, GTF2H4, PLAT, PRPSAP1, TBK1, ARRDC3, C1QBP, CDKN1A, BAG6, ACADL, CD34, ZEB2, ATXN1, OVOL2, HCAR2, BIRC2, GPS1, ACVRL1, CHP1, SPINK7,
ZKSCAN3, PRMT5, LDLRAD4, IL1B, RAF1, PSMD5, SOX7, BRCA1, SAMD4A, RPS14, PIWIL2, ZHX1, GPS2, UBN1, STAG2, SERPINB13, IRF2, PARP10, ZNF425, ITIH6, PIWIL1, PEX14, OTUD7B, SMYD1, LEF1,
NEDD4L, HRAS, NACC1, RSF1, MBIP, PCDH11X, PTPRR, NPC1, GABBR2, MSH2, CALCA, SET, IFI27, PDE2A, PCSK1N, ZNF254, NKX6-1, MNT, FURIN, NIPSNAP2, ENG, GLIS2, PSEN1, TNP1, PTCH1,
NBAS, COL4A3, RHOH, PHACTR2, SMAD4, PPP1R1B, IL2, SAP18, WNT10B, CREBZF, FOXJ1, GCLC, DNAJA3, RPS6KA1, BIRC3, CPEB3, SIM2, NIF3L1, CNOT8, CRY1, PATL2, ERCC4, ATXN1L, MAF, KAT8,
PSMA3, FASLG, TRIM31, TIGAR, DMBX1, MEF2C, LRRK1, SKIL, EID2, RBM42, SPINT1, NPM1, CREBBP, UBE2I, WFDC5, MAEL, DNAJC3, CHCHD10, PPP2R1A, SPINK1, PSMD12, DAOA, RBM26, SPOCK1, SBNO2,
SPRY1, PDCL, OAZ1, ATG7, SRSF10, SIGIRR, ARRB2, SPINK5, BRCA2, SALL4, TFDP2, LAX1, ATCAY, PAPLN, FST, UCN, PRAMEF1, TCF7L2, SMO, SMPD1, NKX3-2, SERPINB12, SLPI, HCRT, AMBP,
CST11, CAST, IFIT1, UIMC1, FOXE1, HCFC2, RPS6KA3, ZNF91, KCNQ1, PPP1R10, DLX4, PSMA6, CAV3, RELA, DMRT1, GLIS3, APC, DUSP10, PKIA, HOMEZ, SERPINI2, LRP6, SATB1, IRAK3, KNL1,
LIMS1, BTAF1, SETDB2, MTA1, PSMD11, ID4, PINLYP, AP1AR, ATXN2, FKBP6, SH3RF1, PTX3, TNRC6C, ARPP19, NOL3, SPINK14, LEP, SIX1, ZNF703, NR6A1, ZBTB16, WDR6, PRDM8, WWC2, FBXO5,
NAB2, CCND1, HSPBP1, PPP1R2, FOXS1, PAK2, NRBP2, EDNRB, NDFIP2, ARID5A, BUB1, TGFB1, HSP90AB1, PSMB7, PATZ1, INPP5J, NONO, TMF1, TMEM59, PAM16, PRDM1, POLR2F, BCDIN3D, GALR3, MAP3K10,
KAT6B, SFI1, NTRK3, FOXO1, ZNF675, ITGAV, LIF, SAMSN1, PBLD, EED, H1-5, ANAPC10, NKRF, ENSA, SRSF6, PAX9, TAF1C, CIITA, NDUFA13, SFRP1, NAB1, USP2, CRH, SYTL2, LATS1,
CSK, CHD8, DAB2, BASP1, CASP8AP2, SOCS3, FARP1, WNT5A, LRPPRC, PPP1R17, PIK3CG, FOXG1, F2, HDGF, PHF12, RTF1, MMP3, MYB, WFIKKN2, SUPT6H, PAX6, BSCL2, KLF4, EZH2, GNAI3,
PCID2, SIRT4, PSMC4, DLX1, FOXD3, STAT1, PSMC1, SOCS7, AHR, GFI1B, SERPINA9, CIB1, CST9, GATA2, GLA, PPP2R5A, UBR5, ZNF24, SERPINA5, APOE, EGR1, PPP1R14C, DUSP1, SAP130, NUDT16,
PSMD6, PDCL3, PSMD1, CAPN3, SHH, SORBS3, SPINK4, PPP1R14D, POLR1G, R3HDML, PPARD, ANXA7, DAXX, LZTS1, SOX6, OTUB1, ZNF496, ITCH, THY1, PINK1, ANAPC7, LPCAT1, ZC3H8, PIWIL4, SERPINB4,
RING1, NF1, POLR1F, HMBOX1, ZBTB1, ZFP57, RIPPLY1, EIF2B3, BIRC7, INPP5K, PTEN, BMP7, STAT3, IGFBP5, RFX3, BUB3, ESR2, APOD, RXRA, TBL1Y, ITIH2, FBXO7, CPAMD8, SHOX2, IGFBP3,
YEATS2, UGT1A8, SRP9, GLG1, NPRL2, TIMP2, IRF1, PDC, EIF2AK1, HMSD, ARID4A, MECOM, ZNF423, ZNF148, CTDSPL, PDE3B, ACADVL, DHCR24, PLXNB3, ANP32E, PARP1, PHF1, MBD3, CNKSR3, TWIST2,
TFAP2C, PRAMEF16, ADRA1B, HTR1E, L3MBTL1, TFAP2B, TDRD9, SFMBT1, VPS72, WFDC3, PID1, SAP30, NELFB, NEDD4, SIN3B, OAZ3, MBD1, GRM2, RBL1, IL7, ZBTB14, DUSP9, PPP1R14A, ASCL2, NFIC,
BCAS3, HTR2B, PBXIP1, MDFIC, ERP29, DACT1, DUSP16, CAPRIN2, HINFP, MESP1, PRAMEF17, ANGPTL4, LAMTOR5, AKR1C3, RB1, RREB1, GRIN2A, KLF12, UCHL1, ADIPOQ, THAP7, ENPP7, RAB23, MEN1, ANG,
PDCD4, PTGIS, CDC16, DOT1L, ATP2B4, VAX2, SMARCA4, ETS2, HDAC4, ANKRD1, EOMES, TSG101, TGIF1, DDX3X, BCL3, FKBP1B, TSHZ3, NFX1, PA2G4, ESR1, YAP1, PDE8B, MYPOP, LOXL2, CRYAB,
ETV3, C1QTNF12, SERPINA10, MYBBP1A, LMO3, BDKRB1, MIDN, SMARCA5, SERPINB3, UMODL1, CDK9, FOXC2, PIAS1, CD36, YY1, CLTC, PRKCA, MTF2, CNOT7, GAS6, EIF4EBP2, DPPA3, BPTF, SIX4, GIPC1,
TRIM28, SPRY2, GAS1, FOXM1, CAVIN3, ZFHX3, ENC1, FOXP2, IER3, GADD45G, CEBPA, CDC23, GMIP, SSTR4, E2F6, YWHAQ, TNFSF14, ZBTB33, TBL1XR1, VAX1, ADAR, PPP1R27, RBM15, NEUROG3, GATA3,
SNAI2, APOM, SPINT2, INSM1, WNT8B, JARID2, DAB2IP, C1D, ELANE, RASD1, PI15, NR2E1, SH2D4A, SIAH2, MDFI, DDX20, PDGFB, SOCS4, BICD1, NELFA, ERI1, CDKN1B, CBX6, TBX20, TNFAIP3,
LGR4, MIF, NRARP, NR1D2, ZFYVE1, FOXN3, TRAT1, UBP1, PICALM, DLL4, KMT5A, BRMS1, ORMDL1, HUS1, NUP62, NR1I3, PRMT2, PDE6D, EREG, CRIM1, RGP1, LXN, NOG, DNAJB6, WNT1,
ITIH5, APBB1, RNH1, WFIKKN1, HIVEP1, NELL1, SMAD3, MECP2, JUNB, PRAMEF15, HEY2, KDM5A, SH3BP4, RNF8, PSMD4, PSMB9, EN1, RPS6KA5, FGFR1, RANBP2, PPARGC1B, CCNT1, ZNF224, TRIM22, HMGB2,
SERPINB10, CISH, TCF3, FERD3L, UBASH3B, MRTFA, KDM3A, ZNF207, WFDC13, TCF25, RBBP8, NKAP, FETUB, SECISBP2, MLH1, PTPN1, ING4, BLM, SCFD1, SP3, ZNF85, EIF2B5, PLEK, XRCC5, TSKS,
BHLHE40, FOXK1, KDM2B, MXD3, SPOCD1, XDH, VIL1, MAP2K5, MARF1, HERC1, MICAL1, HOXD8, TLE5, SERPINA4, CARD17P, NES, GLMN, CREM, CST2, PSMC2, ZNF253, PASK, SOX11, LIMK1, PRKCD,
FGF19, RASD2, DAPK1, TCP10L, HOXC8, TRIM27, SLA2, NLRP12, MLLT1, POLQ, CBFA2T3, FOXH1, YWHAB, RASA4, CCDC8, CNOT11, GABPA, PPP1R35, KAT5, SPRY4, DLG2, HGF, BCL6, SERPINB2, DDX5,
ZHX3, CBLC, FKBP15, KDM5C, SPEN, SERPINB8, NANOS1, ANKRD26, PALM, CBX7, CDC6, RBBP7, BMP5, CPEB1, TNF, DRD4, MPV17L, TNRC6B, PPP1R8, TRIM32, PRAMEF2, MSX2, TERF2, NR2C1, GATA1,
LATS2, SUDS3, FHL2, SOCS6, NIPBL, TP63, SF3B3, INSIG1, SPOCK3, NR1I2, AP2A1, GPX1, PSMB4, CCR1, ZNF282, HP, BAX, SERPINA11, URI1, PDPK1, GPC3, LRRK2, ETV6, TBPL2, TRIM21,
MAGEA1, GNAQ, CHMP4B, TDRD12, FOXP1, PHPT1, HRH3, ILF3, PRICKLE1, TMBIM1, ATRAID, TARDBP, HIPK3, PSMG2, CST9L, CST8, BCL2, ZNF274, SOX17, LCN1, CHMP1A, HOXB4, REL, ANKRD33, U2AF2,
BMPR2, CDK5RAP3, E4F1, MTERF3, ZNF488, RFC1, STRAP, DLX2, SERPIND1, GFRA2, FLOT2, ELK3, UPK3B, NPY2R, NOSIP, TP73, HNF1B, IFNA2, TDG, OPTN, SERPINA3, TFAP4, GAPDH, RNF5, PTPA,
NGF, ZNF536, GZMA, PLIN5, PSPC1, WFDC10A, GCKR, TMEM132D, TNNI3, SPINK2, MDM4, DNAJC17, SIN3A, PPP1R13L, ZNF593, PER2, MAD2L2, GHRL, DGKZ, RLIM, LHX9, TP53, COMMD7, EAPP, CHORDC1,
CST6, OSR2, DUSP18, BIRC6, WWP2, MOSPD1, HAND1, SNCA, PRNP, STC2, MTA2, NOS1, HBZ, PSMD10, GREM1, RABGEF1, DNAJC2, CYP2D6, SLN, ZFYVE28, TAF9B, AIP, TCF7L1, CDK5, SPRED2,
TLE1, CENPF, DRD2, CEBPB, BAG4, CLOCK, TRIB2, ANXA3, TRIB3, E2F7, DDIT4, TRIM14, MYADM, PPEF2, POLR1D, PHB2, ACD, PARPBP, NPAS1, PRDX5, IL13, NRG1, PRG3, PIN1, CREG1,
GRXCR1, NOS2, DNAJC15, PSME1, LAG3, CHEK1, PTPN2, BUB1B, MPHOSPH8, FGFR2, DGKI, ATP1A1, KCNIP3, EIF2AK4, RUNX3, RPS19, RARB, RNF34, PAFAH1B1, NANOS2, AGO4, AQP1, SMARCE1, USP14, PDGFA,
HENMT1, PYCARD, TRIM39, CCNB1, SERPING1, RPL13A, UBE2D1, NACC2, APOBEC3H, ERCC1, RBFOX2, USP17L2, LMO1, RIPPLY3, NFE2L3, S100A1, PPP1R1A, SPDEF, ARID5B, UCHL5, CABP1, ROS1, AGT, NELFCD, DCAF1,
KNG1, BATF3, ANAPC1, BCOR, IMPACT, CRIPAK, NOTCH2, TRIAP1, IBTK, ZCCHC9, SRSF12, ENPP1, CDC20, FABP1, NCBP2, SALL1, NKX2-1, PLAUR, NAIP, LMCD1, TAL1, VDR, PRDM13, RPS6KA6, HES2,
TSC22D3, TFPI2, LRP5, PCGF2, AZIN2, RBM4, KMT2D, GABBR1, PPARG, YWHAG, SUFU, FKTN, HSBP1, BARD1, HPN, ERCC2, TCEAL7, BANP, NR1H3, UHRF1, HDAC8, NELFE, PKIB, SPINT4, PSMC3,
PPP1R36, BMP2, PRDM5, PTN, MLXIPL, ZGLP1, CBX3, FBXW7, RAD17, SOX10, CDYL, POLR1B, LIG3, PPIF, LEFTY1, CITED2, PMEPA1, PHF14, TFPI, ASXL1, CIART, APOA1, GTF2H3, ZNF157, FOXF2,
CACNA1A, UBB, PLA2R1, SAP30L, AVP, TFCP2L1, PCSK9, FZD8, INCA1, GIGYF2, DUSP26, HEXIM2, JUND, SERPINA12, MID2, CC2D1B, CELA1, SH3BP5, PDX1, OAZ2, MED1, WNT9A, NSD3, CELF4, NCKAP1L,
PAX3, SERPINB9, E2F1, PER1, GRIN2C, RNF128, CD276, TWIST1, DDIT3, CST3, NANOS3, CD55, MSX1, NQO1, WEE2, HEXIM1, MAF1, ABCE1, DNAJB5, MYF6, BAK1, SPRED1, FGF9, NR0B2, ID3,
MSH6, RARG, PSMA7, CAMK2N2, DUSP21, CUX2, CTBP1, CDX2, DICER1, HDAC2, APP, CNPY2, C3, ZBED6, MDM2, KAT2B, HOXD9, PDE6H, FCN3, ADORA1, COMT, THOC1, SLIT3, GDF2, BACH2,
ZBTB20, XPO1, KIRREL1, FBXO43, MAPK8IP1, RAMP3, SVIP, ZNF639, MAD2L1, IL24, POU4F2, SPINK13, G6PD, ZBTB42, BACH1, FMR1, NIFK, MTCL2, ANXA2, TRIM29, CCNH, SLC18A2, CD27, HMG20B, GFI1,
WFDC1, PLN, TRIM8, PRR5L, PTBP1, LMTK2, UBXN1, ATR, INHBB, CRY2, GLI3, PRKCG, HES7, ARID4B, APOBEC3G, GABARAPL2, KCTD1, UBC, DNAJC10, UCN2, AGO1, HDGFL1, TBC1D10C, CD59, MSC,
ZMYND11, ZNF136, CSN2, MTA3, PRKCZ, ASB1, MEIS2, HAP1, WNK2, TSC2, SOX9, HES3, HELLS, TAOK3, XCL1, SNX25, ZFPM1, TINF2, FOXD1, USP47, BRD7, SFRP5, MAGED1, CACTIN, PRKAR2A,
ORC2, MRE11, RGS4, CCDC85B, HMGA1, CSNK2A1, RUBCN, CDK5RAP1, HSPA8, WTIP, SAG, SIX3, GPER1, CLK2, HBE1, SERPINA1, DEPDC1, ARFGEF3, MKKS, GCK, ZNF281, HNRNPA2B1, CDKN1C, FLNA, TGFB3,
PPARA, ATG14, GATAD2A, GPR87, MUC1, EIF2AK2, EFNA1, BHLHE41, GZF1, SERPINF2, IFNG, HEYL, UGT1A7, SRC, TBX6, IKZF1, TAF7, CST5, RACK1, RTKN, HYAL2, ISL1, TLR4, VLDLR, RGS2,
TBX3, PPP1R26, NTF3, PPID, SUMO1, CTDSP1, SVBP, PKIG, PPP1R1C, KDM4A, ATP8B1, DDX54, PRDX3, TNFRSF1A, PRKAA1, TAF1B, PLRG1, MTMR2, CARD18, STAT6, EIF2B4, APLP2, ST13, DR1, HRH4,
HOXA2, TERT, LOXL3, NR2F6, ESRRA, CARD16, EGFR, POLR2H, GATA6, BIRC5, NR1D1, ZNF746, ASCL1, SOCS5, SCX, MAPK15, KIF25, UBA52, PTPRJ, SATB2, SPOPL, CUX1, ZNF256, NOCT, OGA,
CTBP2, KANK2, WFDC8, HEY1, BAHD1, PPARGC1A, TDRKH, RNF149, EHMT2, COL28A1, ID2, GNAI2, BCL7A, THBS1, TRIM37, NCOR1, RBMX, F11R, TARBP2, BDKRB2, PFDN5, CDC73, TTF1, MYO1D, AEBP1,
PRPSAP2, HTR1B, CNOT6, PRMT6, PIWIL3, ZNF93, BAG5, ELFN1, DKK1, UBR2, SF1, CD46, TMEM225, NIBAN1, ZNF205, SKOR2, WAPL, PEBP1, AMOT, BCLAF1, HERPUD1, SMYD3, CST4, DRD5, TRAF7,
ATP5IF1, MBD2, TRPS1, ZFPM2, TRIM13, MTOR, HIRA, BRMS1L, NR0B1, SUV39H1, POU3F3, APOA2, PSMD7, MT3, STIL, COL6A3, YLPM1, SPRED3, ADRA2A, JAZF1, DAP, CBY1, ZNF219, SFPQ, CPEB2,
EPRS1, C4BPB, DNMT3B, MYCBP2, ANAPC4, ZNF350, ZBED3, KIRREL2, SLIT2, NFIL3, RAD18, RCC2, OPHN1, ZMYND8, SPINK9, ZNF12, RBM15B, E2F8, BTG2, ZBTB7A, NPAT, IRS2, ASXL2, LHX1, HMG20A,
WWC3, DUSP8, PTTG1, NSD2, ETV7, LANCL2, GMFG, TRIB1, NDRG2, HFE, PRG4, CDC27, GFPT1, ZBTB32, ZNF503, TNK2, PRKAR1B, UBE2D3, SFRP2, SFSWAP, USP3, REST, HMGCR, PRKN, SLC24A5,
DYNLL1, XIAP, SMAD7, PRKDC, MLX, CAMK2N1, PROP1, DEPTOR, DEDD, SNCB, CBFA2T2, DEDD2, CRB2, MYCN, RFX5, GPI, CD109, UBE2B, NFKB1, PSMA4, PSMD9, PPM1E, MYC, INTS1, SENP1,
SCG5, DACH1, RNF168, SNX3, LYN, IQGAP1, SKI, AKT1, TLK2, MXD4, P3H1, PSME2, UBE2E1, TBXT, ARID1A, ARL2, CD300A, NCK1, EZH1, ERF, DVL1, CTDSP2, OXA1L, ANGPT1, POU1F1,
PTRH2, WFDC10B, CLN8, ENO1, HOXA7, TESC, HELT, ZIC2, TFAP2A, TRIM24, KLHL22, NOTCH1, AKT1S1, SPINK6, SOX3, CHEK2, PROX1, POU2F1, LRRFIP1, CDA, TIMP3, CAV1, WT1, RNPS1, AGO3,
PI16, ZNF345, C1QTNF3, BEND6, SORL1, LTB4R2, CDKN2D, TAF3, GPD1L, RPS13, SLC35H1, SMC3, TERF1, NEIL1, SORT1, PDCD5, RECK, PTK6, EIF4A3, HOPX, SMAD6, ZNF174, NPR3, CITED1, APOBEC3F,
CTR9, EIF4A2, FOSB, SERPINF1, MZF1, NRIP2, KAT6A, UBTF, FEV, SFMBT2, NEUROD2, PGGT1B, APBA3, ZNF366, SERPINH1, TRAF6, FYN, MNAT1, CABIN1, PYDC1, CDK5R1, SOX15, EIF4E2, SIRT5, BARX2,
LILRB1, ZNF263, CR1, GALR1, IFI6, ASZ1, GSTP1, PARD3, CASP3, NLRP6, PCGF6, POLR1E, TCF21, ALX1, SRSF2, CELF1, ASH1L, SOX5, NFKB2, NOSTRIN, DPEP1, QSOX1, AR, FZR1, NR1H2,
NOS3, KDM1A, POLR2E, MACROH2A1, CSTA, GALR2, BAZ2A, MAPK7, FGFR3, PTPRK, ANKLE2, MED25, PTBP2, HCFC1, PELI3, EP300, RYBP, PAIP2, NFIX, CYP27B1, TCEAL1, TXN, SNX6, AHRR, PABPC1,
WFDC2, SERPINA6, PER3, FBP1, ZNF189, PURB, SLC7A14, SMARCA2, FOXO3, WWC1, P2RX7, FABP4, OPRD1, IPO5, ARFGEF1, PARK7, SCRT2, TMBIM6, COL7A1, PON1, CAPRIN1, DNAJC1, YWHAE, PML, EID1,
FKBP1A, BTN2A2, NFIA, UGT1A1, IQGAP3, ERCC3, AKIRIN2, ITIH1, WNK1, ZP3, DUSP5, PCIF1, SMAD2, RBPJ, FHIT, TSC22D4, F2RL1, SRSF9, SERPINI1, RUNX1T1, POU4F1, DAG1, RASIP1, NRIP1, JUN,
PTPRN2, FMN2, JDP2, FZD10, HDAC1, PSMB10, ABL1, CST1, ZGPAT, AJUBA, TOB1, MITF, CSTL1, ACER2, SNTA1, ATF5, ESX1, BACE2, CLU, TSC1, APOC3, DUS2, NKX2-5, ANAPC11, RAG1,
FOXA1, SERPINE3, TDRD1, POT1, SOX18, TRIM62, AATF, NODAL, SRSF4, ANXA1, SCAP, TERF2IP, SPI1, PRDM16, SIRT2, RPS27A, CTCF, SKOR1, ZFP90, CLN3, CCN2, A2M, POU2F3, PDE4D, ANXA4,
SERPINE2, BMP4, LPIN1, DUSP3, ECM1, TAGLN3, PAX2, ZBTB38, PDS5A, SP100, GSC, PPP1R11, PSMB1, OVOL1, HSF4, FNIP1, PRKAR1A, MISO1, ANXA5, PEX2, PAIP2B, SHQ1, MASTL, TRAP1, YBX2,
BBS4, CCL3, SMARCC2, CNOT3, NANOG, HRG, MXI1, HNRNPAB, WNT11, POR, SLIRP, NLE1, EIF4EBP3, IGF2BP1, GRM3, FEZF2, HDAC7, RANBP9, HSPB1, RNF169, YBX1, CSRNP2, DIP2A, UBE2C, TIMP4,
SERPINB6, RCOR1, APEX1, VEGFA, NHERF4, TRIM11, ISG15, EIF2AK3, PLCB1, FLCN, SOX8, KMT2B, SERPINE1, TNFAIP8, ATP7A, GTF2H1, OLIG3, SNAI1, SERPINA7, PRDM6, STRN3, MLIP, NCOA2, LRRTM1, ATRX,
SSX1, PAWR, SFN, PGR, ELK4, SAMD11, MACROH2A2, OPRPN, PIK3IP1, FOXP3, SUPT5H, HSF1, TONSL, SLC27A1, CD38, PF4, BMAL1, ILK, SND1, SERPINB7, HHATL, GADD45B, WAC, DNAJA1, ANAPC2,
MARVELD3, PC, ZHX2, SIRT1, ELL, PDE6G, RFFL, SMURF2, GRB7, FXR2, CNOT9, ZBTB4, SNX12, SRCIN1, TFEC, NR2E3, RAPGEF2, CIDEA, TRIP12, RRP1B, DUSP4, GBA1, FNIP2, CNOT6L, TBX2,
PBK, ERN2, IFITM3, PHACTR3, TIA1, OGT, IGF1, MXD1, HES1, CD44, CAND1, SSPOP, IGF2BP3, SMYD2, KLF15, INS, YBX3, SPINK8, PIF1, NDFIP1, HAT1, CNOT10, GNAT1, GMFB, ZNF382,
ACP5, ATF3, NFXL1, MAD1L1, GPLD1, PSMD14, IGF1R, POLR1H, IRF7, IFT54, POLR1C, DHX34, PSEN2, PSMB6, RENBP, HDAC3, SETDB1, ATXN7, SCMH1, PAQR3, NPPC, RGS3, PRAMEF22, DLG4, TNNT2,
SCRT1, PSMB2, EDN1, VPS28, HMGB1, N4BP1, DNMT1, SREBF1, AIF1, RELB, NSD1, DUSP14, CNST, ZNF540, DRAP1, CSTB, ELF3, CBX2, CHAC1, CSRNP3, USP4, CHCHD3

Link: http://amigo.geneontology.org/amigo/term/GO:0009892
